Cell type: Mesenchymal stromal cell, Bone
Species: Mus musculus
Database: CellMarker 2.0
Cell Ontology: CL:2000061
Papers: Regional specialization and fate specification of bone stromal cells in skeletal development. Cell reports 2021 (PMID 34260921)
Tissue: Bone
Condition: normal

Marker genes (13):
- Itgav (integrin alpha V): experiment (PMID 34260921)
- Nt5e (5' nucleotidase, ecto): experiment (PMID 34260921)
- Eng (endoglin): experiment (PMID 34260921)
- Itgb1 (integrin beta 1 (fibronectin receptor beta)): experiment (PMID 34260921)
- Vim (vimentin): experiment (PMID 34260921)
- Hey1 (hairy/enhancer-of-split related with YRPW motif 1): experiment (PMID 34260921)
- Thy1 (thymus cell antigen 1, theta): experiment (PMID 34260921)
- Cdh2 (cadherin 2): experiment (PMID 34260921)
- Pdgfrb (platelet derived growth factor receptor, beta polypeptide): experiment (PMID 34260921)
- Pdgfra (platelet derived growth factor receptor, alpha polypeptide): experiment (PMID 34260921)
- Ly6a (lymphocyte antigen 6 family member A): experiment (PMID 34260921)
- Spp1 (secreted phosphoprotein 1): experiment (PMID 34260921)
- Nes (nestin): experiment (PMID 34260921)
